Gene list: Toll Like Receptor 4 (TLR4) Cascade
Species: Homo sapiens
Database: Harmonizome dataset Reactome Pathways 2014
Link: http://www.reactome.org/PathwayBrowser/#/R-HSA-166016
Set type: pathway

Genes (123):
IL6, IKBKB, SARM1, UBE2V1, AGER, TAB1, RPS6KA2, IRAK4, IKBKE, LBP, NFKB2, MAP3K1, DNM2, TBK1, IRAK2, IRF7, RELA, IRAK3, TRAF6, CDK1, IRAK1, FOS, UBE2N, SIGIRR, MYD88,
JAK2, TICAM1, CD14, PELI3, RIPK2, UBA52, TLR3, MAPK14, S100A12, UBE2D2, S100B, MEF2C, MAPK1, DUSP7, MAPKAPK2, HMGB1, LY96, MAP2K3, TLR1, MAPK9, ATF2, RIPK3, BIRC3, MAP2K2, MAPK3,
DUSP6, ITGB2, NFKBIA, PPP2R1B, PTPN11, CHUK, MAPKAPK3, DUSP3, PPP2R5D, JAK1, NOD1, TAB3, MAP2K7, RPS6KA5, BIRC2, TANK, UBB, CD36, MAPK10, TLR2, MAP2K4, PPP2CB, IRF3, ATF1, MAPK11,
TICAM2, IL6R, MAPK8, CASP8, NOD2, CD180, SAA1, TIRAP, PPP2CA, MEF2A, PELI1, UBE2D1, JUN, NFKBIB, UBE2D3, RPS6KA3, ELK1, TLR6, MAP2K6, IL6ST, DNM3, UBC, TRAF3, MAPK7, RPS27A,
MAP3K7, ECSIT, DHX9, SOCS1, FADD, CREB1, TLR4, NFKB1, RPS6KA1, PLCG2, TYK2, DUSP4, PELI2, ITGAM, TAB2, DNM1, PPP2R1A, BTK, APP, IKBKG, MAP2K1, LY86, RIPK1
